Organism: Homo sapiens
Source: Harmonizome dataset LOCATE Curated Protein Localization Annotations (part 1 of 2)
Set type: cellular component
Association: protein-cellular component associations from low-throughput or high-throughput protein localization assays
Measurement: association by data aggregation

Genes (6304):
A1CF, A4GALT, A4GNT, AAAS, AADAC, AADAT, AAK1, AARS1, AASS, AATF, ABAT, ABCA2, ABCA5, ABCA7, ABCB10, ABCB6, ABCB7, ABCB8, ABCB9, ABCC1, ABCC9, ABCD1, ABCD2, ABCD3, ABCD4,
ABCE1, ABCF2, ABCG1, ABCG5, ABCG8, ABHD10, ABHD11, ABHD14A, ABHD14B, ABI2, ABL1, ABLIM1, ABO, ABRA, ABT1, ACAA1, ACAA2, ACACB, ACAD11, ACAD8, ACAD9, ACADM, ACADS, ACADSB, ACADVL,
ACAT2, ACBD5, ACD, ACER1, ACER2, ACER3, ACIN1, ACO2, ACOT2, ACOT4, ACOT7, ACOT8, ACOT9, ACOX1, ACOX2, ACOX3, ACP2, ACP5, ACRV1, ACSBG1, ACSL1, ACSL3, ACSL4, ACSL5, ACSL6,
ACSM1, ACSM2B, ACSM3, ACSM5, ACSS1, ACTB, ACTC1, ACTL6A, ACTL6B, ACTL7B, ACTL9, ACTN1, ACTN4, ACTR10, ACTR3B, ACTR6, ACTRT2, ACYP2, ADAM10, ADAM12, ADAM19, ADAMTS1, ADAMTS13, ADAP1, ADAP2,
ADAR, ADARB1, ADARB2, ADCY3, ADCYAP1, ADD1, ADD2, ADGRF5, ADGRL4, ADH5, ADI1, ADIG, ADK, ADNP, ADNP2, ADORA3, ADPGK, ADPRS, ADRA2C, ADRB2, ADRM1, AEBP2, AFDN, AFF1, AFF2,
AFF3, AFF4, AFG2A, AFG3L1P, AFG3L2, AFMID, AGA, AGAP1, AGAP2, AGBL5, AGFG1, AGGF1, AGK, AGMAT, AGPAT5, AGPS, AGR3, AGTPBP1, AHCTF1, AHCYL1, AHDC1, AHNAK, AHNAK2, AHR, AHRR,
AHSA1, AIF1, AIF1L, AIFM1, AIFM2, AIFM3, AIMP1, AIMP2, AIPL1, AIRE, AJUBA, AK2, AK3, AK4, AKAP1, AKAP10, AKAP11, AKAP12, AKAP13, AKAP6, AKAP8, AKAP8L, AKAP9, AKIP1, AKNA,
AKR1A1, AKR1C3, AKR7A2, AKT1, AKT1S1, AKT2, AKT3, ALAS1, ALAS2, ALDH18A1, ALDH1B1, ALDH2, ALDH3A1, ALDH3A2, ALDH4A1, ALDH5A1, ALDH6A1, ALG1, ALG10, ALG12, ALG2, ALG5, ALG6, ALG8, ALG9,
ALKBH1, ALKBH2, ALKBH3, ALMS1, ALOX15B, ALOX5, ALOX5AP, ALPI, ALPK3, ALS2, ALS2CL, ALX1, ALX3, ALX4, ALYREF, AMACR, AMBN, AMFR, AMIGO2, AMT, ANAPC11, ANAPC4, ANG, ANK1, ANK2,
ANKFY1, ANKH, ANKLE1, ANKRD1, ANKRD11, ANKRD12, ANKRD13C, ANKRD17, ANKRD2, ANKRD23, ANKRD27, ANKRD37, ANKS1B, ANKS3, ANLN, ANO5, ANP32A, ANP32B, ANP32CP, ANP32E, ANTXR2, ANXA1, ANXA10, ANXA11, ANXA2,
ANXA4, ANXA5, ANXA6, ANXA7, AOAH, AP1AR, AP1B1, AP1G1, AP1G2, AP1M1, AP1M2, AP1S1, AP1S2, AP1S3, AP2A1, AP3B1, AP3B2, AP3D1, AP3M2, AP3S1, AP3S2, AP4B1, AP4E1, AP4M1, AP4S1,
APAF1, APBA2, APBA3, APBB1, APBB1IP, APBB2, APBB3, APC, APC2, APEX1, APEX2, APH1A, APH1B, API5, APLF, APLP1, APLP2, APOA5, APOBEC1, APOBEC3G, APOC1, APOLD1, APOM, APP, APPBP2,
APPL1, APPL2, APTX, AQP2, AQP4, AQP5, AQP6, AR, ARAF, ARAP1, ARB2A, ARC, ARCN1, ARF1, ARF2P, ARF4, ARF5, ARF6, ARFGAP1, ARFGEF1, ARFGEF2, ARFIP1, ARFIP2, ARG2, ARGFX,
ARHGAP17, ARHGAP24, ARHGAP32, ARHGAP35, ARHGAP39, ARHGAP4, ARHGAP8, ARHGDIG, ARHGEF11, ARHGEF2, ARHGEF3, ARID1A, ARID1B, ARID2, ARID3A, ARID3B, ARID4A, ARID4B, ARID5A, ARID5B, ARIH1, ARIH2, ARL1, ARL13B, ARL2,
ARL2BP, ARL3, ARL4A, ARL4C, ARL5A, ARL6IP4, ARL8B, ARMC2, ARNT, ARNT2, ARPC1A, ARPC1B, ARPC2, ARPC3, ARPC4, ARPC5, ARRB1, ARRB2, ARSA, ARSB, ARSD, ARSF, ARSG, ARSL, ART1,
ARVCF, ARX, ASAH1, ASAH2, ASAP2, ASB8, ASCC1, ASCC2, ASCC3, ASCL1, ASCL2, ASCL3, ASF1A, ASF1B, ASGR1, ASGR2, ASH1L, ASH2L, ASIC3, ASPA, ASPH, ASPM, ASPSCR1, ASRGL1, ASS1,
ASXL1, ATAD3A, ATAD3B, ATAD3C, ATE1, ATF1, ATF2, ATF3, ATF4, ATF5, ATF6, ATF6B, ATF7, ATF7IP, ATG10, ATG4B, ATG9A, ATL1, ATM, ATMIN, ATN1, ATOH1, ATOSB, ATP1A1, ATP1B3,
ATP2A1, ATP2A2, ATP2A3, ATP2C1, ATP5F1A, ATP5F1B, ATP5F1C, ATP5F1D, ATP5IF1, ATP5MC1, ATP5MC2, ATP5MC3, ATP5ME, ATP5MF, ATP5MG, ATP5MJ, ATP5PB, ATP5PF, ATP5PO, ATP6AP1, ATP6V0A1, ATP6V0C, ATP6V1A, ATP6V1B2, ATP6V1E1,
ATP6V1G1, ATP6V1G2, ATP7A, ATP7B, ATPAF1, ATPAF2, ATR, ATRAID, ATRIP, ATRX, ATXN1, ATXN2L, ATXN3, ATXN7, AUH, AURKA, AURKB, AURKC, AVEN, AVP, AVPR1B, AVPR2, AWAT1, AXIN1, AZU1,
B3GALNT1, B3GALNT2, B3GALT1, B3GALT2, B3GALT4, B3GALT6, B3GAT2, B3GAT3, B3GLCT, B3GNT1, B3GNT2, B3GNT3, B3GNT4, B3GNT5, B3GNT7, B4GALNT1, B4GALNT2, B4GALNT3, B4GALNT4, B4GALT1, B4GALT2, B4GALT3, B4GALT4, B4GALT5, B4GALT6,
B4GALT7, BAAT, BABAM1, BABAM2, BACC1, BACE1, BACE2, BACH1, BACH2, BAD, BAG1, BAG2, BAG6, BAHCC1, BAIAP2, BANF1, BANF2, BANP, BAP1, BARD1, BARHL1, BARHL2, BARX1, BARX2, BASP1,
BATF, BAX, BAZ1A, BAZ1B, BAZ2A, BAZ2B, BBC3, BBS4, BBS5, BBX, BCAP29, BCAP31, BCAR1, BCAS2, BCAS3, BCAT2, BCCIP, BCKDHA, BCKDHB, BCKDK, BCL11A, BCL11B, BCL2, BCL2A1, BCL2L1,
BCL2L10, BCL2L11, BCL2L13, BCL2L14, BCL2L2, BCL3, BCL6, BCL6B, BCL9, BCLAF1, BCOR, BCR, BCS1L, BDKRB2, BDNF, BDP1, BECN1, BEGAIN, BEST1, BET1, BET1L, BEX3, BFAR, BFSP1, BFSP2,
BGLAP, BGN, BHLHA15, BHLHE22, BHLHE23, BHLHE40, BHLHE41, BHMT2, BICD1, BICD2, BID, BIK, BIN1, BIN3, BIRC5, BIRC6, BIRC7, BKGD, BLK, BLM, BLMH, BLOC1S5, BLOC1S6, BLVRA, BLZF1,
BMAL1, BMAL2, BMF, BMI1, BMP2K, BMS1, BNC1, BNC2, BNIP3, BNIP3L, BOK, BOLL, BOP1, BPTF, BPY2B, BRCA1, BRCA2, BRCC3, BRD1, BRD2, BRD3, BRD4, BRD7, BRD8, BRDT,
BRF1, BRF2, BRI3, BRIX1, BRMS1, BRMS1L, BRPF1, BRPF3, BRSK1, BRSK2, BRWD1, BSCL2, BSN, BST2, BTAF1, BTBD1, BTBD10, BTBD19, BTBD2, BTBD7, BTF3, BTG2, BTK, BUB1, BUB1B,
BUB3, BUD23, BUD31, BYSL, BZW1, BZW2, C19orf47, C19orf53, C1D, C1GALT1, C1orf35, C1QBP, C1QTNF12, C1QTNF3, C2CD4A, C2CD4B, C3, C6orf62, CA2, CA5A, CA5B, CA9, CABIN1, CABLES1, CABP1,
CABP2, CABP4, CABYR, CACNA1E, CACNA1F, CACNB3, CACYBP, CADPS, CADPS2, CAGE1, CALB1, CALB2, CALCOCO1, CALCOCO2, CALM1, CALML3, CALML6, CALR, CALR3, CALU, CALY, CAMK1, CAMK1D, CAMK1G, CAMK2A,
CAMK2B, CAMK2D, CAMK2G, CAMK4, CAMKK1, CAMKK2, CAMKV, CAMLG, CAMP, CAMTA1, CAND1, CANX, CAPG, CAPN1, CAPN10, CAPN15, CAPN3, CAPN7, CAPN9, CAPRIN2, CAPZA2, CAPZA3, CAPZB, CARD19, CARD6,
CARD8, CARF, CARM1, CASC3, CASK, CASKIN1, CASP10, CASP2, CASP3, CASP4, CASP6, CASP7, CASP8, CASP8AP2, CASP9, CASQ1, CAST, CASZ1, CAT, CATSPER3, CAV1, CAV2, CAV3, CAVIN2, CBFA2T2,
CBFA2T3, CBFB, CBL, CBLC, CBS, CBX1, CBX2, CBX3, CBX4, CBX5, CBX6, CBX7, CBX8, CBY1, CC2D1A, CCAR2, CCDC110, CCDC17, CCDC3, CCDC39, CCDC59, CCDC6, CCDC86, CCDC88A, CCDC90B,
CCDC91, CCHCR1, CCIN, CCKBR, CCL27, CCN2, CCNA1, CCNA2, CCNB1, CCNB1IP1, CCNB2, CCNB3, CCNC, CCND1, CCND2, CCND3, CCNDBP1, CCNE1, CCNE2, CCNF, CCNG1, CCNG2, CCNH, CCNK, CCNL1,
CCNL2, CCNO, CCNQ, CCNT1, CCNT2, CCNY, CCR3, CCS, CCT2, CCT3, CCT4, CCT5, CD14, CD151, CD1C, CD1E, CD207, CD209, CD22, CD320, CD38, CD3E, CD3G, CD4, CD63,
CD68, CD74, CD81, CD93, CD99L2, CDA, CDAN1, CDC14A, CDC14B, CDC14C, CDC16, CDC20, CDC23, CDC25A, CDC25B, CDC25C, CDC34, CDC40, CDC42EP3, CDC42SE1, CDC45, CDC5L, CDC6, CDC7, CDC73,
CDCA4, CDCA7, CDCA7L, CDCA8, CDH23, CDIPT, CDK1, CDK11A, CDK11B, CDK12, CDK13, CDK14, CDK19, CDK2, CDK20, CDK2AP1, CDK3, CDK4, CDK5, CDK5RAP2, CDK6, CDK7, CDK8, CDK9, CDKL2,
CDKL3, CDKN1A, CDKN1B, CDKN1C, CDKN2A, CDKN2AIP, CDKN2C, CDKN2D, CDKN3, CDR2, CDS1, CDS2, CDX1, CDX2, CDX4, CDY1, CDY2B, CDYL, CEBPA, CEBPB, CEBPD, CEBPE, CEBPG, CEBPZ, CECR2,
CEL, CELF1, CELF2, CELF3, CELF4, CELF5, CELSR2, CEND1, CENPA, CENPB, CENPBD1P, CENPC, CENPE, CENPF, CENPH, CENPK, CENPM, CENPU, CENPV, CEP131, CEP152, CEP192, CEP250, CEP350, CEP57,
CEP70, CEP89, CERK, CERKL, CERS1, CERS4, CERS5, CERS6, CES1, CES2, CETN1, CETN2, CETN3, CFAP184, CFAP263, CFAP410, CFAP46, CFAP91, CFH, CFL1, CFL2, CFTR, CGB3, CGGBP1, CH25H,
CHAF1A, CHAF1B, CHAMP1, CHAT, CHCHD1, CHD1, CHD1L, CHD3, CHD4, CHD6, CHD7, CHD8, CHEK2, CHFR, CHGA, CHIC2, CHKA, CHKB, CHMP2A, CHMP2B, CHMP3, CHMP4A, CHN2, CHRAC1, CHRM2,
CHRNA6, CHRNG, CHST12, CHST14, CHST2, CHST3, CHST4, CHST9, CHTF18, CHTF8, CHURC1, CIAO1, CIB2, CIDEB, CIITA, CILK1, CIMAP1A, CIRBP, CIRSR, CISD2, CIT, CITED1, CITED2, CITED4, CIZ1,
CKAP5, CKB, CKMT1A, CLASP1, CLASP2, CLC, CLCC1, CLCN1, CLCN3, CLCN5, CLCN7, CLDN5, CLEC4D, CLGN, CLIC2, CLIC3, CLIC4, CLIC5, CLINT1, CLIP1, CLK1, CLK2, CLK3, CLK3P1, CLK4,
CLN3, CLN6, CLN8, CLOCK, CLPP, CLPX, CLSPN, CLSTN2, CLSTN3, CLTA, CLTB, CLTC, CLU, CMA1, CMAS, CMSS1, CNBP, CNGB1, CNIH4, CNN2, CNNM1, CNNM2, CNNM3, CNNM4, CNOT1,
CNOT2, CNOT3, CNOT4, CNOT6, CNOT7, CNOT8, CNOT9, CNP, CNST, CNTN1, CNTRL, COA4, COA6, COG1, COG5, COG6, COG7, COIL, COL6A6, COMMD1, COMMD7, COMT, COP1, COPA, COPB1,
COPB2, COPE, COPG1, COPG2, COPS2, COPS5, COPS6, COPS7A, COPS8, COPZ2, COQ2, COQ4, COQ6, COQ7, COQ8A, CORO2A, CORO7, COX10, COX11, COX15, COX16, COX18, COX4I1, COX4I2, COX5A,
COX6A2, COX6B1P3, COX6C, COX7A2, COX7A2L, COX7B, COX7B2, COX7C, COX8C, COXFA4, COXFA4L3, CP, CPA3, CPAP, CPD, CPE, CPED1, CPNE1, CPNE6, CPSF1, CPSF2, CPSF3, CPSF4, CPT1B, CPT1C,
CPT2, CR2, CRABP2, CRAT, CREB1, CREB3, CREB3L1, CREB3L2, CREB3L3, CREB5, CREBBP, CREBL2, CREBZF, CREG1, CRELD1, CREM, CRIP2, CRIP3, CRISPLD2, CRK, CRKL, CRMP1, CRNKL1, CROT, CRP,
CRTC1, CRTC2, CRX, CRY1, CRY2, CRYAA, CRYBA1, CRYBA4, CRYBG1, CRYGC, CRYGD, CS, CSDC2, CSE1L, CSF1R, CSNK1A1, CSNK1A1L, CSNK1D, CSNK1E, CSNK1G3, CSNK2A1, CSNK2A2, CSNK2B, CSRNP1, CSRP1,
CSRP2, CSRP3, CST7, CSTB, CSTF1, CSTF2, CSTF2T, CSTF3, CSTPP1, CTAG1B, CTAG2, CTBP1, CTBP2, CTBS, CTCF, CTCFL, CTDP1, CTDSP2, CTNNB1, CTNNBIP1, CTNNBL1, CTNND1, CTNS, CTSA, CTSB,
CTSC, CTSD, CTSE, CTSF, CTSG, CTSH, CTSK, CTSL, CTSO, CTSS, CTSV, CTSW, CTSZ, CTTN, CTTNBP2NL, CTU2, CUBN, CUL1, CUL3, CUL4A, CUL4B, CUL5, CUX1, CUX2, CWC27,
CXCL14, CXCL5, CXXC1, CXXC5, CYB561, CYB5A, CYB5B, CYB5R3, CYB5R4, CYBA, CYC1, CYCS, CYFIP1, CYGB, CYLD, CYP11A1, CYP11B1, CYP11B2, CYP17A1, CYP19A1, CYP1A1, CYP1A2, CYP1B1, CYP24A1, CYP26A1,
CYP26B1, CYP27A1, CYP27B1, CYP2A13, CYP2A6, CYP2B6, CYP2C18, CYP2C19, CYP2C8, CYP2C9, CYP2D6, CYP2E1, CYP2F1, CYP2S1, CYP39A1, CYP3A4, CYP3A43, CYP3A7, CYP46A1, CYP4A11, CYP4B1, CYP4F11, CYP4F8, CYP4Z1, CYP51A1,
CYP7A1, CYP7B1, CYP8B1, CYRIA, CYTH1, CYTH2, DACH1, DACT1, DAD1, DALRD3, DAO, DAP3, DAPK2, DAPK3, DAXX, DAZ1, DAZ2, DAZ3, DAZ4, DAZAP1, DAZL, DBF4, DBF4B, DBI, DBN1,
DBP, DBR1, DBT, DBX2, DCAF10, DCAF13, DCAF6, DCANP1, DCK, DCLRE1A, DCLRE1B, DCLRE1C, DCP1A, DCP2, DCPS, DCT, DCTN1, DCTN2, DCTN3, DCTN6, DCUN1D4, DDB1, DDB2, DDI2, DDIT4,
DDO, DDOST, DDX1, DDX11, DDX17, DDX18, DDX19A, DDX19B, DDX20, DDX21, DDX23, DDX24, DDX27, DDX28, DDX31, DDX39A, DDX39B, DDX3X, DDX42, DDX43, DDX46, DDX47, DDX5, DDX51, DDX52,
DDX53, DDX54, DDX55, DDX56, DDX59, DDX6, DEAF1, DECR1, DECR2, DEDD, DEDD2, DEFA4, DEFA5, DEFA6, DEFB118, DEK, DENND4A, DEPP1, DEPTOR, DERL1, DERL2, DERL3, DET1, DFFA, DFFB,
DGCR6, DGCR6L, DGCR8, DGKA, DGKD, DGKH, DGKI, DGKQ, DGKZ, DGLUCY, DGUOK, DHCR24, DHCR7, DHDDS, DHFR, DHODH, DHRS1, DHRS2, DHRS4, DHX15, DHX16, DHX33, DHX37, DHX38, DHX40,
DHX8, DHX9, DIABLO, DIAPH2, DICER1, DIDO1, DIMT1, DIO1, DIP2A, DIS3, DISC1, DKC1, DLD, DLG3, DLGAP5, DLL1, DLST, DLX1, DLX2, DLX3, DLX4, DLX5, DLX6, DMAC2L, DMAP1,
DMBT1, DMBX1, DMC1, DMGDH, DMRT1, DMRT2, DMRTB1, DMTF1, DMXL2, DNAAF4, DNAAF5, DNAJA1, DNAJA2, DNAJA3, DNAJB11, DNAJB2, DNAJB5, DNAJB6, DNAJB9, DNAJC10, DNAJC14, DNAJC30, DNAJC5, DNAJC6, DNAJC7,
DNASE1, DNASE1L1, DNASE1L2, DNASE1L3, DNASE2, DNASE2B, DNM1, DNM1L, DNM2, DNMBP, DNMT1, DNMT3A, DNMT3B, DNMT3L, DNPH1, DNTT, DNTTIP1, DNTTIP2, DOC2A, DOCK8, DPAGT1, DPF3, DPH1, DPH3, DPM2,
DPM3, DPP7, DPPA3, DPRX, DPY19L2P2, DPYSL2, DPYSL3, DR1, DRAP1, DRC7, DRD1, DRD3, DROSHA, DSC1, DSE, DSG2, DSN1, DSP, DST, DTD1, DTL, DTNA, DTNBP1, DTX1, DTX3L,
DUOX1, DUOX2, DUOXA2, DUSP10, DUSP11, DUSP14, DUSP16, DUSP18, DUSP3, DUSP4, DUSP5, DUSP6, DUT, DUX3, DUX4L1, DUX4L17, DUX4L8, DUXA, DYNC1H1, DYNC1I2, DYNC1LI1, DYNC2H1, DYNC2LI1, DYNLL1, DYRK1A,
DYRK1B, DYRK2, DYRK3, DZIP1, E2F1, E2F2, E2F3, E2F4, E2F5, E2F6, E2F7, E2F8, E4F1, EAF1, EAF2, EBF1, EBF2, EBF4, EBP, ECH1, ECHS1, ECI1, ECI2, ECM2, ECSIT,
ECT2, EDAR, EDC4, EDEM1, EDEM3, EDF1, EDNRB, EEA1, EED, EEF1A1, EEF1A2, EEF1AKMT3, EEF1G, EEF2, EEFSEC, EEPD1, EFCAB6, EFTUD2, EGF, EGFL8, EGFR, EGLN2, EGLN3, EGR1, EGR3,
EHD1, EHD3, EHD4, EHF, EHHADH, EHMT1, EHMT2, EID2, EIF1AX, EIF1B, EIF2AK2, EIF2AK3, EIF2S1, EIF2S2, EIF2S3, EIF3E, EIF3F, EIF3L, EIF4A1, EIF4A3, EIF4E, EIF4EBP1, EIF4EBP3, EIF4ENIF1, EIF4G1,
EIF5A, EIF5A2, EIF5B, EIF6, ELAC1, ELANE, ELAVL1, ELAVL2, ELF1, ELF2, ELF5, ELK1, ELK3, ELK4, ELL, ELL2, ELL3, ELN, ELOA, ELOA2, ELOA3P, ELOB, ELOC, ELOF1, ELOVL4,
ELP2, ELP3, ELP4, EMC2, EMD, EMG1, EMID1, EMSY, EN1, EN2, ENAH, ENKD1, ENTPD4, ENTPD5, ENTPD6, ENTPD7, EOLA1, EOMES, EP300, EP400, EPAS1, EPB41, EPB41L1, EPB41L2, EPHA5,
EPHX1, EPHX2, EPM2A, EPN1, EPN2, EPO, EPOR, EPS15, EPS8, ERAP1, ERAP2, ERBB4, ERBIN, ERC1, ERCC1, ERCC2, ERCC4, ERCC5, ERCC6, ERCC6L2, ERCC8, ERG, ERG28, ERGIC1, ERGIC2,
ERGIC3, ERH, ERI2, ERLIN2, ERN1, ERN2, ERO1A, ERO1B, ERP29, ERP44, ESCO1, ESCO2, ESF1, ESPL1, ESR1, ESR2, ESRP1, ESRP2, ESRRA, ESRRB, ESRRG, ESS2, ETF1, ETFA, ETFB,
ETHE1, ETNPPL, ETS1, ETS2, ETV1, ETV2, ETV3, ETV5, ETV6, ETV7, EVX1, EWSR1, EXO1, EXOC5, EXOC8, EXOSC1, EXOSC10, EXOSC2, EXOSC3, EXOSC4, EXOSC5, EXOSC7, EXOSC8, EXOSC9, EXT1,
EXT2, EXTL1, EXTL3, EYA1, EYA2, EYA3, EYA4, EZH2, F13B, F2R, F2RL1, F2RL2, F5, F9, FAAH, FAAP24, FABP5, FAF1, FAHD1, FAIM2, FAM107B, FAM133B, FAM170A, FAM184A, FAM186B,
FAM193A, FAM223A, FAM32A, FAM3A, FAM3B, FAM50A, FAM90A1, FAM9B, FAM9C, FANCA, FANCC, FANCD2, FANCF, FANCG, FANCM, FAR1, FAR2, FARP2, FARS2, FASN, FASTK, FASTKD4, FATE1, FBH1, FBXO11,
FBXO25, FBXO31, FBXO32, FBXO38, FBXO5, FBXO7, FBXW7, FCAMR, FCER1A, FCF1, FCGRT, FDFT1, FDPS, FDX1, FDXR, FECH, FEN1, FER, FES, FGB, FGD1, FGD4, FGF1, FGF12, FGF14,
FGF18, FGF2, FGF22, FGFR1, FGFR2, FGFR3, FGFRL1, FGG, FH, FHDC1, FHIP1B, FHIT, FHL2, FHL3, FHL5, FIBP, FIG4, FIGLA, FILIP1, FIP1L1, FIS1, FKBP10, FKBP14, FKBP2, FKBP3,
FKBP4, FKBP7, FKBP8, FKBP9, FKRP, FKTN, FLG, FLI1, FLII, FLNA, FLOT1, FLOT2, FLT3, FMC1-LUC7L2, FMO2, FMO3, FN1, FNBP1, FNDC4, FNDC5, FNTA, FNTB, FOS, FOSL1, FOSL2,
FOXA1, FOXA2, FOXB1, FOXC1, FOXC2, FOXD2, FOXD3, FOXD4, FOXE3, FOXF1, FOXG1, FOXI1, FOXJ2, FOXJ3, FOXK1, FOXK2, FOXL2, FOXM1, FOXN2, FOXN3, FOXO1, FOXO4, FOXP1, FOXP2, FOXP3,
FOXP4, FOXR1, FOXRED1, FPGS, FPR1, FRA10AC1, FRAS1, FRAT1, FRAT2, FRG1, FRK, FRMD5, FRMPD2, FSD1, FSTL3, FTCD, FTSJ1, FTSJ3, FUBP1, FUBP3, FUCA2, FUNDC2, FURIN, FUS, FUT1,
FUT2, FUT3, FUT4, FUT6, FUT7, FUT8, FUT9, FXN, FXR1, FXR2, FXYD6-FXYD2, FYB1, FYRD1, FYTTD1, FZR1, G3BP1, G6PC1, G6PD, GAA, GABARAP, GABARAPL1, GABARAPL2, GABPA, GABPB1, GAD1,
GADD45A, GADD45B, GADD45G, GAK, GAL, GAL3ST1, GAL3ST4, GALC, GALNT1, GALNT10, GALNT12, GALNT14, GALNT15, GALNT17, GALNT3, GALNT6, GALNTL5, GANAB, GAPDH, GAR1, GAREM1, GAS2L1, GASK1B, GATA1, GATA3,
GATA4, GATA5, GATA6, GATAD1, GATAD2A, GATAD2B, GATD3, GATM, GBA1, GBF1, GBX2, GC, GCAT, GCC2, GCDH, GCFC2, GCK, GCKR, GCM1, GCM2, GCN1, GCNA, GCNT1, GCNT2, GCNT3,
GCNT4, GCOM1, GDI2, GDPGP1, GEMIN2, GEMIN4, GEMIN5, GEMIN6, GEMIN7, GEN1, GET1, GET3, GET4, GFER, GFI1, GFM1, GFM2, GFRA1, GGA1, GGA2, GGA3, GGH, GGNBP2, GHITM, GHRHR,
GHRL, GID8, GIMAP4, GIMAP5, GIMAP7, GINS2, GINS4, GIT2, GK, GK2, GKN1, GLA, GLB1, GLCE, GLG1, GLI2, GLI3, GLI4, GLIPR2, GLIS1, GLIS2, GLOD4, GLRX2, GLRX5, GLS2,
GLUD2, GLUL, GLYAT, GM2A, GMEB1, GMEB2, GNAI1, GNAI2, GNAL, GNAQ, GNAS, GNAZ, GNB5, GNL3, GNLY, GNPAT, GNPNAT1, GNPTG, GNS, GOLGA3, GOLGA4, GOLGA5, GOLGA6B, GOLGA7, GOLGA8A,
GOLGA8B, GOLIM4, GOLM1, GOLM2, GOLPH3, GOLPH3L, GOLT1B, GON4L, GOPC, GORASP1, GORASP2, GOSR1, GOSR2, GOT1L1, GOT2, GP2, GPAA1, GPAM, GPAT3, GPATCH3, GPATCH4, GPBP1, GPC2, GPD2, GPER1,
GPHN, GPN1, GPN3, GPNMB, GPR143, GPR68, GPR85, GPRASP2, GPRC5A, GPRC5C, GPS1, GPS2, GPSM2, GPT, GPT2, GRB10, GRB14, GRB2, GRHL1, GRHL3, GRIA2, GRIK5, GRIN1, GRIPAP1, GRK3,
GRK4, GRK5, GRM1, GRM8, GRPEL1, GRPEL2, GRSF1, GRWD1, GSC, GSC2, GSN, GSPT1, GSR, GSTA4, GSTK1, GSTO1, GSTT1, GSTZ1, GSX1, GSX2, GTF2A1, GTF2A1L, GTF2A2, GTF2E2, GTF2F1,
GTF2F2, GTF2H1, GTF2H2, GTF2H3, GTF2H4, GTF2H5, GTF2I, GTF2IRD1, GTF2IRD2, GTF2IRD2B, GTF3C1, GTF3C2, GTF3C3, GTF3C4, GTF3C5, GTPBP10, GTPBP3, GTPBP4, GUK1, GUSB, GZF1, GZMB, GZMH, GZMK, GZMM,
H1-0, H1-10, H1-3, H1-4, H1-6, H2AB1, H2AB2, H2AC11, H2AC14, H2AC8, H2AJ, H2AX, H2AZ2, H2BC1, H2BC11, H2BC12L, H2BC14, H2BC15, H2BC17, H2BC26, H3C1, H3C15, H4C1, H4C16, H4C7,
H6PD, HABP4, HACD2, HACL1, HADHA, HAGH, HAND2, HAO1, HAO2, HAP1, HARS2, HASPIN, HAT1, HAUS1, HAUS7, HAX1, HBB, HBD, HBE1, HBP1, HCFC1, HCFC1R1, HCK, HDAC1, HDAC10,
HDAC11, HDAC2, HDAC3, HDAC4, HDAC5, HDAC6, HDAC7, HDAC8, HDAC9, HDGF, HDGFL2, HDGFL3, HDHD2, HDLBP, HEATR1, HEBP2, HELB, HELQ, HELT, HELZ, HELZ2, HEMGN, HEPN1, HERPUD1, HES2,
HES4, HES7, HESX1, HEXA, HEXB, HEXIM1, HEY1, HEY2, HEYL, HHATL, HIBADH, HIC1, HIC2, HIF1A, HIF3A, HIGD1A, HINFP, HINT1, HINT2, HIP1, HIP1R, HIPK1, HIPK2, HIPK3, HIRA,
HIRIP3, HIVEP1, HIVEP2, HIVEP3, HK2, HLA-A, HLA-DMA, HLA-DMB, HLA-DOA, HLA-DOB, HLA-DQB2, HLA-DRA, HLA-DRB1, HLA-DRB5, HLA-G, HLCS, HLTF, HM13, HMBOX1, HMG20A, HMG20B, HMGA1, HMGA2, HMGB1, HMGB1P1,
HMGB2, HMGB3, HMGCL, HMGCR, HMGCS2, HMGN1, HMGN2, HMGN3, HMGN5, HMGXB4, HMMR, HMOX1, HMOX2, HMX2, HNF1A, HNF1B, HNF4A, HNF4G, HNRNPA0, HNRNPA1, HNRNPA1L3, HNRNPA2B1, HNRNPAB, HNRNPC, HNRNPD,
HNRNPDL, HNRNPF, HNRNPH1, HNRNPH2, HNRNPH3, HNRNPK, HNRNPL, HNRNPLL, HNRNPM, HNRNPR, HNRNPU, HNRNPUL1, HOMER1, HOMER2, HOMER3, HOMEZ, HOOK3, HOPX, HORMAD1, HOXA1, HOXA10, HOXA11, HOXA13, HOXA2, HOXA3,
HOXA4, HOXA5, HOXA6, HOXA7, HOXA9, HOXB2, HOXB3, HOXB4, HOXB5, HOXB6, HOXB7, HOXB8, HOXB9, HOXC10, HOXC11, HOXC12, HOXC13, HOXC4, HOXC5, HOXC6, HOXC8, HOXC9, HOXD10, HOXD11, HOXD12,
HOXD8, HOXD9, HP1BP3, HPCA, HPCAL4, HPF1, HPSE, HR, HRAS, HS2ST1, HS3ST6, HS6ST1, HS6ST3, HSBP1, HSCB, HSD11B1, HSD17B1, HSD17B12, HSD17B2, HSD17B4, HSD17B6, HSD3B1, HSD3B2, HSD3B7, HSF1,
HSF2BP, HSF4, HSFX2, HSFY1, HSFY2, HSH2D, HSP90AA1, HSP90AB1, HSP90B1, HSPA13, HSPA1A, HSPA1L, HSPA2, HSPA4, HSPA6, HSPA8, HSPA9, HSPB1, HSPB2, HSPB8, HSPB9, HSPD1, HTR2A, HTR3A, HTR4,
HTRA2, HTT, HUS1, HUWE1, HYAL2, HYCC2, HYOU1, IAPP, IARS1, IARS2, ICA1, ICE2, ICE2P2, ICMT, ID1, ID2, ID3, IDE, IDH2, IDH3A, IDH3B, IDH3G, IDI1, IDS, IDUA,
IER3, IER3IP1, IER5, IFFO1, IFI16, IFI27, IFI30, IFI6, IFIT1, IFITM3, IFNB1, IFRD1, IFRD2, IFT172, IFT38, IGBP1, IGF1, IGF2-AS, IGF2BP1, IGF2BP2, IGF2BP3, IGF2R, IGFBP3, IGFBP5, IGHMBP2,
IGSF1, IKBKG, IKZF1, IKZF3, IKZF4, IL15, IL15RA, IL16, IL24, IL4I1, IL6ST, IL9R, ILF2, ILF3, IMMT, IMP3, IMP4, INCA1, INCENP, ING1, ING2, ING3, ING4, ING5, INHA,
INMT, INO80, INPP5B, INPP5K, INSIG1, INSM2, INSR, INTS10, INTS11, INTS2, INTS6, INTS7, INVS, IP6K1, IP6K2, IPMK, IPO11, IPO13, IPO4, IPO5, IPO8, IQCE, IQCK, IQCN, IQUB,
IRAG1, IRAG2, IRAK1, IRAK1BP1, IRF1, IRF2, IRF2BP2, IRF2BPL, IRF4, IRF5, IRF6, IRF7, IRF8, IRF9, IRX1, IRX2, IRX4, IRX5, ISCA1, ISCU, ISG20, ISG20L2, ISL1, ISL2, ISX,
ISY1-RAB43, ITCH, ITGA10, ITGAL, ITGAM, ITGAX, ITGB1, ITGB1BP1, ITGB1BP2, ITGB3BP, ITGB5, ITK, ITM2A, ITM2C, ITPR3, ITSN1, ITSN2, IVD, JAK2, JAKMIP1, JARID2, JAZF1, JDP2, JKAMP, JMJD1C,
JPH1, JPH2, JPH3, JPT1, JPT2, JRK, JRKL, JUN, JUNB, KALRN, KANSL1, KAT14, KAT2B, KAT5, KAT6A, KAT6B, KAT8, KATNA1, KATNB1, KATNBL1, KAZN, KBTBD8, KCMF1, KCNA2, KCNA6,
KCNC3, KCNG3, KCNG4, KCNH2, KCNIP2, KCNIP3, KCNIP4, KCNJ11, KCNJ12, KCNJ14, KCNJ8, KCNK1, KCNN1, KCNN2, KCNN3, KCNQ2, KCNRG, KCNV2, KCTD13, KDELR2, KDM1A, KDM2A, KDM2B, KDM3B, KDM4C,
KDM5A, KDM5B, KDM5C, KDM5D, KDM6A, KDSR, KEAP1, KGD4, KHDRBS1, KHDRBS2, KHK, KHSRP, KIF11, KIF13A, KIF15, KIF17, KIF18A, KIF1B, KIF1C, KIF20A, KIF20B, KIF22, KIF23, KIF24, KIF2A,
KIF2C, KIF3B, KIF5A, KIF5B, KIFAP3, KIFC3, KIN, KIRREL2, KLF11, KLF12, KLF13, KLF16, KLF3, KLF4, KLF6, KLF7, KLF8, KLF9, KLHDC2, KLHL15, KLHL17, KLHL18, KLHL20, KLHL27, KLHL41,
KLHL7, KLK13, KMO, KMT2A, KMT2B, KMT2C, KMT2D, KMT5B, KNL1, KNTC1, KPNA1, KPNA3, KPNA4, KPNA5, KPNA6, KPNB1, KPTN, KRABD2, KRABD3, KRAS, KRI1, KRT18, KRT222, KRT23, KRT72,
KRT8, KRT87P, KRTAP4-1, KRTAP4-5, KRTAP5-4, KSR1, KTN1, KYAT1, L2HGDH, L3MBTL2, L3MBTL3, L3MBTL4, LACTB, LAGE3, LALBA, LAMP1, LAMP2, LAMTOR2, LAMTOR3, LANCL2, LAP3, LAPTM4A, LAPTM4B, LARGE1, LARP1,
LAT, LATS1, LATS2, LBH, LBX1, LCLAT1, LCN2, LCOR, LCORL, LCTL, LDB2, LDHD, LDLR, LDLRAP1, LEMD1, LEMD3, LENEP, LETM1, LFNG, LGALS1, LGALS14, LGALS3, LGALS4, LGALS8, LGALSL,
LGMN, LHX1, LHX2, LHX3, LHX4, LHX5, LHX6, LHX9, LIAS, LIFR, LIG3, LIG4, LIMA1, LIMCH1, LIMK1, LIMK2, LIMS1, LIN9, LINGO4, LIPA, LIPT1, LITAF, LMAN1, LMAN2, LMAN2L,
LMBR1L, LMCD1, LMNA, LMNB1, LMNB2, LMO4, LMO7, LMOD3, LMTK1, LMTK2, LMX1A, LNPEP, LOC102725016, LOC441488, LOC81691, LONP1, LONP2, LOX, LOXL1, LPGAT1, LPIN1, LPIN2, LPIN3, LPP, LRIT1,
LRP6, LRPAP1, LRRC10, LRRC41, LRRC8C, LRRN3, LRSAM1, LSG1, LSM1, LSM3, LSM5, LSM6, LSM7, LSM8, LSS, LST1, LTB4R, LTB4R2, LTC4S, LTK, LUC7L, LUC7L2, LUC7L3, LUZP1, LUZP4,
LY6G5B, LYAR, LYN, LYPLA1, LYSMD3, LYST, LYZL2, LZTR1, LZTS1, M6PR, MAB21L1, MAB21L2, MACF1, MACROH2A1, MACROH2A2, MAD1L1, MAD2L1BP, MAD2L2, MAF, MAF1, MAFA, MAFB, MAFF, MAFG, MAFK,
MAG, MAGEA10, MAGEA11, MAGEA4, MAGEC1, MAGED1, MAGED4B, MAGI3, MAGOH, MAGT1, MAK, MAK16, MAL, MALL, MALT1, MAMDC2, MAMDC4, MAML1, MAML2, MAML3, MAN1A1, MAN1A2, MAN1B1, MAN1C1, MAN2A1,
MAN2A2, MAN2B1, MANBA, MANEA, MANF, MAOA, MAOB, MAP1A, MAP1LC3A, MAP1LC3B, MAP2, MAP2K2, MAP2K3, MAP2K4, MAP2K5, MAP2K6, MAP2K7, MAP3K11, MAP3K14, MAP3K2, MAP3K20, MAP3K3, MAP3K5, MAP3K7, MAP3K7CL,
MAP4, MAP4K2, MAP4K4, MAP6, MAP7, MAP7D1, MAPK1, MAPK10, MAPK11, MAPK12, MAPK14, MAPK3, MAPK4, MAPK6, MAPK7, MAPK8, MAPK8IP1, MAPK8IP3, MAPK9, MAPKAP1, MAPKAPK2, MAPKAPK3, MAPKAPK5, MAPRE2, MAPRE3,
MAPT, MARCHF2, MARCHF4, MARCHF8, MARCHF9, MARK2, MARK4, MARS1, MAST1, MAST3, MAT2B, MATK, MATR3, MAX, MAZ, MBD1, MBD2, MBD3, MBD3L1, MBD4, MBD5, MBIP, MBNL1, MBNL2, MBP,
MBTPS1, MBTPS2, MC2R, MCAT, MCCC2, MCFD2, MCL1, MCM10, MCM2, MCM3, MCM3AP, MCM4, MCM5, MCM6, MCM7, MCM8, MCOLN1, MCOLN3, MCRS1, MDC1, MDFI, MDFIC, MDH2, MDK, MDM2,
MDM4, MDN1, ME2, ME3, MECOM, MECP2, MECR, MED1, MED12, MED13, MED14, MED15, MED16, MED21, MED22, MED23, MED25, MED26, MED27, MED28, MED6, MED8, MEF2A, MEF2C, MEF2D,
MEFV, MEIG1, MEIS1, MEIS2, MEIS3, MEN1, MEOX1, MEOX2, MESD, MET, METAP1D, METTL3, MEX3B, MFGE8, MFN1, MFN2, MFSD8, MGA, MGAT1, MGAT2, MGAT3, MGAT4A, MGAT4B, MGAT4D, MGAT5,
MGMT, MGST1, MGST2, MGST3, MIB2, MICA, MICAL3, MICB, MICU2, MID1, MIDEAS, MIDN, MIEF1, MIER1, MIER3, MINK1, MINPP1, MIOS, MIPEP, MIS12, MIS18BP1, MITF, MIXL1, MKI67, MKKS,
MKLN1, MKNK1, MKNK2, MKRN3, MKX, MLF1, MLH1, MLH3, MLKL, MLLT1, MLLT10, MLLT3, MLLT6, MLX, MLXIPL, MLYCD, MMADHC, MMD, MME, MMEL1, MMGT1, MMP14, MMP16, MMP23B, MNAT1,
MNS1, MNT, MNX1, MOB1B, MOB2, MOB3A, MOB4, MOCS1, MOGAT2, MOGS, MON1B, MORC1, MORC3, MORC4, MORF4, MORF4L1, MORN4, MOXD1, MPC2, MPG, MPHOSPH10, MPHOSPH8, MPHOSPH9, MPIG6B, MPO,
MPP1, MPV17L, MRAP, MRC2, MRE11, MRFAP1, MRM2, MRNIP, MROH8, MRPL1, MRPL10, MRPL11, MRPL12, MRPL13, MRPL14, MRPL15, MRPL16, MRPL17, MRPL18, MRPL2, MRPL21, MRPL22, MRPL24, MRPL27, MRPL28,
MRPL3, MRPL30, MRPL32, MRPL34, MRPL35, MRPL36, MRPL37, MRPL38, MRPL39, MRPL4, MRPL40, MRPL41, MRPL42, MRPL43, MRPL44, MRPL45, MRPL46, MRPL47, MRPL48, MRPL49, MRPL50, MRPL51, MRPL52, MRPL53, MRPL54,
MRPL55, MRPL57, MRPL9, MRPS11, MRPS12, MRPS14, MRPS15, MRPS16, MRPS17, MRPS18C, MRPS2, MRPS21, MRPS23, MRPS24, MRPS25, MRPS26, MRPS27, MRPS30, MRPS31, MRPS33, MRPS34, MRPS35, MRPS5, MRPS6, MRPS9,
MRRF, MRS2, MRTFA, MRTFB, MRTO4, MS4A3, MSANTD4, MSC, MSH2, MSH3, MSH5, MSL3, MSLN, MSMB, MSMO1, MSN, MSR1, MSRA, MSRB2, MSRB3, MSX1, MT-ND4L, MT1A, MT1X, MT3,
MTA1, MTA2, MTA3, MTARC2, MTCH1, MTCP1, MTERF1, MTF1, MTF2, MTFMT, MTFP1, MTFR1, MTG2, MTHFD1L, MTHFD2, MTHFR, MTHFS, MTIF2, MTIF3, MTM1, MTMR2, MTMR3, MTMR4, MTMR7, MTO1

Gene set: intracellular organelle
Organized structure of distinctive morphology and function, occurring within the cell. Includes the nucleus, mitochondria, plastids, vacuoles, vesicles, ribosomes and the cytoskeleton. Excludes the plasma membrane. (Gene Ontology, GO_0043229)
Link: http://locate.imb.uq.edu.au/searchpages/HumanGO:0043229.shtml
